InterPro Predicted Protein Domain Annotations
Organism: Homo sapiens
Source: Harmonizome
Protein domains predicted for gene products based on sequence similarity to known domain signatures

Endoribonuclease L-PSP/chorismate mutase-like: RIDA
Tyrosine-protein kinase, non-receptor SYK/ZAP-70: SYK, ZAP70
Vesicle transport protein, Use1: USE1
Gamma-aminobutyric-acid A receptor delta subunit: GABRD
Aminoacyl-tRNA synthetase, class I, anticodon-binding domain, subdomain 2: EARS2
Insulin-like growth factor binding protein-related protein (IGFBP-rP), MAC25: IGFBP7, IGFBPL1, KAZALD1
Cholecystokinin A receptor, N-terminal: CCKAR
Transketolase, C-terminal: BCKDHB, PDHB, TKT, TKTL1, TKTL2
Acireductone dioxygenase ARD family: ADI1
Calcium channel flower: CACFD1
Matrix metalloproteinase-28: MMP28
Transcription factor MafB: MAFB
Immunoglobulin C2-set-like, ligand-binding: CSF3R, IL12RB2, IL6ST, LEPR
G protein-coupled receptor 1 orphan: CMKLR2
Serine-rich coiled-coil domain-containing protein: CCSER1, CCSER2
Hypoxia-inducible factor, alpha subunit: EPAS1, HIF1A, HIF3A
Potassium voltage-gated channel subfamily H member 5: KCNH5
Protein translocase SEC61 complex, gamma subunit: SEC61G
Transcriptional enhancer factor TEF-3 (TEAD4): TEAD4
Transmembrane protein 135: TMEM135
Voltage gated sodium channel, alpha-7 subunit: SCN7A
Biorientation of chromosomes in cell division protein 1-like: BOD1, BOD1L1, BOD1L2
Apoptosis-antagonizing transcription factor, C-terminal: AATF
Fasciculation and elongation protein zeta 1: FEZ1
Phosphate transporter: SLC20A1, SLC20A2
Cancer susceptibility candidate 4: GOLM2
Potassium voltage-gated channel subfamily H member 1: KCNH1
SUZ domain: ARPP21, R3HDM1, R3HDM2, SZRD1
Adenylate cyclase-associated CAP: CAP1, CAP2
AP-1, 2,4 complex subunit beta: AP1B1, AP2B1, AP4B1
